GO term: regulation of mesoderm development
Species: Homo sapiens
Database: Gene Ontology annotations
Description: Any process that modulates the frequency, rate or extent of mesoderm development.
Identifier: GO:2000380
Parent terms: is a regulation of developmental process
Regulates: regulates mesoderm development
Child terms with annotated genes: negative regulation of mesoderm development (2); positive regulation of mesoderm development (2)
Aspect: biological process
Evidence codes: IMP mutant phenotype

Genes annotated directly (1):
- PUS7 (pseudouridine synthase 7): involved in, IMP PMID:29628141

Further genes annotated to more specific terms (4):
- CER1 (cerberus 1, DAN family BMP antagonist)
- MIR1-1 (microRNA 1-1)
- MIXL1 (Mix paired-like homeobox)
- RPS6KA6 (ribosomal protein S6 kinase A6)
